# ZNF747 (zinc finger protein 747)

Organism: Homo sapiens
Source: ChEA3 tissue library, colon
Content: genes co-expressed with the factor in samples of this tissue

Co-expressed genes (300):
C14orf93, MRPL46, SRP54-AS1, RP11-849H4.2, ANG, CHMP4A, CPT2, PPP1R2, TMEM134, SFXN5, MTLN, CHMP6, CCDC159, DFFB, RPH3AL, SGF29, SYNJ2BP-COX16, TSLIG1, GANC, SLC44A3-AS1, SLC38A6, IAH1, ABHD11, PRSS3, BPHL,
L3HYPDH, RP11-73B2.6, GATB, TMEM98, TMEM143, AC241585.1, HOXA3, STX8, APBA3, ZNF586, ARMH4, SUGT1, ZFP64, TMEM258, ZNF226, ZNF232, DHRS4, SMIM26, RP11-77K12.1, FSAF1, MPI, PCTP, STARD5, CCL15-CCL14, NPHP3-ACAD11,
ZBTB45P1, PMF1-BGLAP, NDUFS7, NDUFA3, PIN1, TTC33, SMDT1, C1orf210, ZNF606, OTUB1, ZNF345, ZNF727, GALT, ABHD14B, FLVCR2, ZNF576, RETREG3, WASH3P, CIAO3, CDPF1, RP5-874C20.8, RNF5, RP11-371E8.4, BIN3, OXNAD1,
MFSD8, KGD4, STOML1, RPS27L, ZBTB45, USP30, COMMD7, TRIP4, MAT2B, BLOC1S4, CHCHD5, SQOR, SPRYD4, SMIM19, EFCAB11, RP11-497H16.7, COA3, AP3S2, MARCHF3, SIDT1, PPP1R36, ALDH6A1, DHRS4L2, F8A3, CAAP1,
SLC25A53, BOLA3, INTS4, ZSCAN18, SLC29A3, ATP23, SUCLG1, ACYP2, C14orf119, UPP2, CAMTA1, ZNF775, C12orf43, AAMDC, ATP5MJ, LINS1, TBC1D10A, ATP6V0D1, NVL, NUDT16L2P, MMEL1, ACBD4, ABCC11, WBP1, SGSM3,
PEX14, HERC2P4, DMAC1, TMEM187, ISCA1, PLPP6, BBS1, STPG1, RP11-255H23.2, JOSD2, MANSC1, DR1, NDUFB1, RP11-196G11.1, DCAF6, ALDH2, ATF1, LINC02881, STK16, MAP1LC3A, POMK, RPP25L, FARS2, B3GNT8, DIP2C-AS1,
OSGEPL1, CBY1, POLR2I, RP11-561C5.4, FRG1HP, MKRN2OS, TP53I13, LMNTD2, NBR2, PRR15L, SPIB, OGDH, TMEM60, RP11-20I23.3, GSS, NUPR1, NDUFA7, EMC4, ECD, PPP1R7, TBC1D31, ZNF577, MROH1, SIRT7, PSMD10,
NDUFC2-KCTD14, SPA17, RP11-1134I14.2, ATP5PF, NDUFV2, RDH5, CARINH, SLC35E2A, RNPC3, TMSB4XP4, ANKMY1, PSTK, ACOT8, FCGRT, ZNF687, SDHAF4, MTG1, REEP4, COPE, DCAKD, ZFPL1, IQSEC2, ZSCAN16, ATOH1, SNURF,
PEX16, BRME1, ZNF321P, ELP4, ORC3, PPDPF, MPV17, DTNBP1, RAB4B-EGLN2, ANO7L1, ZNF396, SH3BGRL3, SPSB3, C8orf82, ATP6AP1, PEDS1, AUP1, OSGIN1, ZNF767P, ATP6V0D2, TRGV5, UBE2L5, MRPL34, GTF2E1, FLYWCH2,
UBE2Q2P16, NXPE4, CCR10, ADGRF3, MRPS11, ETFRF1, THTPA, GAL3ST2, ERCC8, HTR3E, TRPT1, DNAJC15, COPS5, ZSWIM1, PLPBP, SLC25A51, CDADC1, ATG10, GRHL2, CCDC7, GARIN5A, RAD51B, CYTH1, TCHP, RP11-244H3.4,
TMLHE, RABGGTA, RP11-80H5.5, ZNF691, AC004980.7, COX6C, C10orf95, RBX1, LRRC24, RP11-977G19.10, DNAI4, BABAM1, RP3-449O17.1, CUX1, GPN1, SETMAR, C9orf152, SLC51B, OTUD7A, ZNRF2, CCDC61, TTC23, LLPH, DNAJC17, ZNF23,
METTL15, AC245100.1, IFI35, STX5, MRFAP1L1, NBDY, ZNF875, RNF146, ANAPC15, AIFM2, MTERF1, TMEM175, NELFE, TRMT2B, NDUFB6, BORCS8-MEF2B, CTC-487M23.8, CD160, RP11-26J3.4, DEPTOR, ZBTB17, AC104532.2, OARD1, PRMT2, C1orf52
